Organism: Homo sapiens
Source: GTRD 20.06 (part 4 of 6)
Method: at least one ChIP-seq meta-cluster of the factor in the promoter, -1000 to +100 bp from the transcription start site

Bound genes, continued:
ENSG00000246095, ENSG00000279774, ENSG00000260927, LINC01612, ATXN10, ATP5PD, CSH2, AC003965.2, MCM4, ENSG00000213036, ACACB, RNU6-19P, EIF4E2, NUS1, SEPTIN7P13, RNPS1, DMRTA2, MED15P3, ENSG00000280083, ENSG00000259838, RBM10, RC3H1, F2, EXOSC10, ARL14EPL,
SOX8, PPIAP46, COP1, ATP5MJ, ZNF581, NAV1, SLC9C2, MT-TS2, GPBP1L1, ZFP91, HLA-H, ENSG00000176124, EEF1E1, VTI1B, RAD51AP1, BUD13, MATN1, ALDH1A3, LINC01411, LYSET, ABHD2, RBMS2, MYO3B, ST6GALNAC1, ROBO4,
AC009097.4, SPAG9, HEXIM2, ZNF669, CALCOCO1, CEP83, ADAMTS17, DBP, LINC02093, MIR3189, SP140, ENSG00000202360, LYRM4, ENSG00000249002, FAN1, TMSB4XP4, LAMTOR2, PAXIP1-DT, KHDC4, AC106052.1, TMEM105, ENSG00000177337, ZFAND2A, PRPSAP1, MIR103A2,
LMNA, RN7SKP192, ENSG00000263370, SLC30A6, AC003101.2, SKIC3, CRIM1-DT, SOX12, PIAS1, ENSG00000272677, TSEN34, ZSCAN21, ANKAR, IRF2, METTL25, AC009065.7, RPL26, PDE6D, H2BC26, SFPQ, NAE1, PHACTR4, ENSG00000265257, ENSG00000254223, FCHSD2,
DXO, ULK4, PACSIN2, ATMIN, AC138811.1, HSPH1, LCE2C, SLCO5A1-AS1, CAMSAP1, LRRC47, CCDC198, LOC100131496, LINC00662, C12orf57, MIR7849, FGD5, CPED1, TESPA1, RPS2P48, LIPT2-AS1, TMEM260, MIR9-3HG, ATP6V1G1, WDR93, METTL4,
METTL15, PDPR, LINC01132, ENSG00000224825, LINC01972, AL034548.1, SSPN, ERMN, MS4A6A, UBA7, AHSA1, KLHL26, CATSPER2P1, TIE1, ENSG00000260233, CACUL1, LRP5, MIR125B1, RAPGEF2, DDHD2, PNKP, AC021549.1, RNU6-218P, SSU72-AS1, RCC2,
CERKL, AC018946.1, LDHA, TGFBR3, ZNF284, NPC2, ENSG00000263312, MALT1-AS1, UQCRHP4, PKIB, AP4B1, LINC01564, ENSG00000243024, LZTS1, LRRC61, CATSPERG, SDF2, TCEAL9P1, RBM14, UBE2L5, CEROX1, LOC102724768, EVA1A-AS, ENSG00000253374, METTL21A,
CTSE, CWF19L2, ITGAX, FAAP100, AP003354.2, MITD1, ENSG00000245750, CPE, ENSG00000227160, H3P42, NXF1, LINC02331, TMEM267, ADAMTS4, ENSG00000236172, SGPP1, HCG18, AL138831.1, ALG10B, MAP3K12, SIM2, AP5M1, AAGAB, DPYSL2, XKR4-AS1,
BOD1L1, ACAA2, LOC105370473, ARL5A, ZNF440, Z98885.3, NRN1L, IL17RA, TAPBPL, PEX11B, PDXDC2P-NPIPB14P, ENSG00000196085, ENSG00000212127, RBFOX2, HEXB, GOLGA6L7, AC011484.1, AGPAT1, AL356608.1, TAFA1, WBP1, ALG5, BTG3-AS1, DNAJC17, LINC00174,
GNL1, XPO1, SPINK5, C2CD2L, HIF1AP1, C4orf36, KISS1R, C2CD4A, NAP1L1, CEACAM1, PRSS51, MED28, ABCC8, RN7SL2, ZNF425, AC026320.1, TRIM59-IFT80, CDC42SE1, ENSG00000275406, FCSK, TAOK3, ALG10, AMMECR1L, CPEB2-DT, SMAD5,
PDHA1, PMF1-BGLAP, NBDY, CPEB3, AC012213.2, OSBPL1A, AC009097.3, ARNT2, ENSG00000218428, PPT2-EGFL8, NEK2-DT, AMPH, RSC1A1, PPFIA3, KCND1, HMG20A, SLC9A6, CLRN3, ENSG00000248884, ENSG00000240520, SIL1, ENSG00000240216, AL033384.1, PIK3CA-DT, CDKN2A,
TRAF3IP3, B9D1, AC116021.1, AC005342.1, VPS13D, MSC, GDPGP1, NAT1, HLTF-AS1, MRPL13, ENSG00000227454, LINC01460, ATP8B3, USP9X, AC007463.1, AP001412.1, JPT1, SLC52A3, POLR3A, CNOT9, ERI2, TRAJ7, ZNF708, ENSG00000231471, CTBP2P4,
DDX59, ZYX, TFAP2A, HRCT1, FIBP, LIME1, LINC01960, RNU2-54P, SYTL3, AL356488.2, C3, LOC100419830, ENSG00000253111, HNRNPA2B1, ENSG00000271443, DOCK10, SIT1, RN7SL181P, SCAF11, FAM110A, SMIM28, ENSG00000280440, ARB2A, CLIC5, DVL3,
SNORD54, B3GALT2, MIR4435-2, ENSG00000259236, ENSG00000280671, ENSG00000228839, TSPEAR-AS1, ADCK2, RNU6-380P, AL450306.1, PHPT1, UEVLD, TIMP2, AC092675.1, RFX4, ENSG00000279988, MICAL2, HDAC5, RPL31, SPPL2A, SHROOM1, ITGA9-AS1, EDEM3, SUGT1P4-STRA6LP, OR51A6P,
EIF4A1P12, ST8SIA5, ENSG00000267110, LCP1, FIRRM, SLC14A1, ACAD9, KCNAB1-AS2, CD81-AS1, HOOK3, SIRPA, ATP8B1, SMIM5, MIR4488, CPOX, ZMYND19, ENSG00000273360, TMED7-TICAM2, WNT3, C11orf98, DTWD1, MST1L, DDX23, SMIM10L1, MMP15,
PLSCR1, RN7SL146P, SHPRH, BRINP2, AIFM2, AARSD1, ZSWIM6, ENSG00000243810, IFT70A, PMVK, KIAA0040, ENSG00000272679, KCTD18, LETMD1, BTAF1, ENSG00000260650, GTF2I, C12orf60, TEKT3, MMS19, ENSG00000235297, OSBP2, ASIP, ENSG00000216775, RN7SL598P,
ENSG00000255486, RNU6-1197P, CHP1, HEPH, CFL1, RELA, ENSG00000241043, SF3A3, XPC, RFX2-AS1, IVD, AP000793.1, RBM17, DHDH, ZBTB17, MYO10, COMMD8, RGMA, HMGN1, ENSG00000257800, LINC02281, DCTN3, AL137024.1, ARL6IP1, CT62,
SP6, TRAV17, PRDM2, FHL1P1, RPL32P23, METTL2A, GNGT2, CHCHD5, KRTAP4-7, SCGB2A2, GUCY1B1, SMIM31, SLPI, AC053503.5, MBD6, AC008632.1, SQOR, ACTR3C, PLEKHA8P1, ABR, DHX37, FMN1, IGKV2-30, HMGCR, KAAG1,
DHRS3, POLR1G, PEBP4, RN7SKP97, ENSG00000267598, HTR1A, PDE9A, FADS2, ADCY9, SETX, EVI2B, LOC124900275, RNF213, RCC1, SGMS1, AC006449.6, DIMT1, RHOBTB2, LRP4-AS1, LLGL1, CLCC1, PRMT7, PRDM1, MCM10, GLRX3P1,
AC097532.2, ENSG00000224063, AL357078.1, INTS5, IL1A, ENSG00000282988, SESN3, SACK1A-AS1, DIS3, ENSG00000250929, AC068987.2, BCL2L2, B3GALT4, SPINDOC, AC100791.3, AC005520.5, SORCS1, FAM234B, RABL3, GALR3, RFX7, ENSG00000259080, ADIPOQ, BBLNP1, POLG,
LINC01619, SLC25A40, ENSG00000279913, SRCAP-AS1, MIR3169, CCDC6, DLG4, GLTC1, LOC100420572, AL353803.4, NWD1, DCTN6, LOC101927259, UNC5B, ATP13A3, ASB14, ENSG00000214067, ENSG00000232202, SNORD118, PCNX4, LINC02453, IL18RAP, ENSG00000273015, SNRPB2, STT3B,
AC122136.1, AC008731.1, ASB2, IL22RA1, CDCA7, MBP, ENSG00000268400, TDRD3, UHRF1, ENSG00000272057, FGF8, SIGIRR, FLNC-AS1, RPL21P2, MIR3135B, RPL8, SAE1, RMND5A, TUBA1B, GRAMD2B, LINC01014, PPM1K, GFUS, MROH7, ATP6V0E2,
CDT1, ABHD4, CFAP53P1, LRRC57, RN7SL521P, ZSCAN9, IGF1R, DMTF1-AS1, NBPF25P, SNORA44, FOSB, AC103724.3, AL360182.2, SH2B3, RPL6P7, SALL2, LOC101927609, PAPOLG, DNAJC25-GNG10, NME1-NME2, LECT2, ENSG00000224727, ETF1, UBE2Q2, GPS2,
SORD2P, CYP24A1, ENSG00000271495, POLR2I, GSK3B-DT, AC096577.1, SH2D4B, PIEZO2, CCNC, SNORD15A, CITED1, IDH1-AS1, PHF12, LRRIQ3, METTL6, DLGAP4-AS1, AC025465.3, CMTR2, LINC03189, RPL17P41, AKR1A1, FBXL9P, TNXB, AL031848.1, NIBAN3,
TEC, SLC35G1, SEMA6A, TLX2, LOC124903398, MYH9-DT, PREPL, TLR3, LL22NC01-81G9.3, PRR14, PDGFA, IFT74-AS1, ENSG00000236107, TRIB3, STXBP5-AS1, LMO4, SCRIB, NDUFB8, STAT1, VPS4B, RPL37A, MCEE, CCDC196, RYR3, SUGT1P1,
CIB1, SH2D3A, SNX7, OBSCN-AS1, TAF5, LYRM9, MIR563, NVL, BRAP, CD63-AS1, VPS13C, CCT6B, MTDH, GOLGA3, ZNF614, EARS2, C21orf91, IL1RAP, LARS1, BANK1, TFB2M, AC012615.1, RPLP0P7, GRHL2, ENSG00000237854,
PET117, TAS1R1, ANKRD2, ENSG00000267506, PRSS41, AC123595.2, PNRC2, ENSG00000251508, TNFSF12, MRTO4, TAF1A, RBM28, CLDN14-AS1, ITGAL, OPA3, TSHR, ENSG00000225760, CPAP, SF1, ADAMTSL1, NOD1, ENSG00000201533, YBEY, ENSG00000144455, ZNF84,
PTPRF, AC105345.1, PSMD4, AFG2A, RNU6-856P, ENSG00000276678, SERBP1, AL118558.3, ENSG00000271378, METAP2, ENTPD2, RGS7BP, EPB41L5, SLCO5A1, MCTP2, ENSG00000230807, ENSG00000261459, SLC25A17, DDX41, TRANK1, STK4, AL132801.1, NDUFA12, TRAPPC6A, FAM111A,
AC087752.3, LOC124902860, PLEKHM1, MUC13, AL020994.1, SLC7A11, CFAP161, VPS9D1, TMSB15B, GOLGA2, ENSG00000268975, CDH24, ZNF700, AL392172.1, CIAO3, TRBD1, ENSG00000250634, AOAH, DENND6A, ENSG00000257985, RNU4-18P, ENSG00000253930, NEK9, NDUFA8, WDR53,
TEX47, TRPV6, GRM7-AS3, OR7E19P, CALM2, CCDC124, ENSG00000250914, HGSNAT, MON1B, AMIGO2, FRMD5, TADA1, RNU2-19P, MIR193A, RAPH1, MPZL3, ENSG00000265028, HMGB1P34, SFXN3, MIR4479, HACD1, EDRF1-DT, RPL14P3, RNU6-871P, FH,
ENSG00000197254, API5, AC011601.1, DDI2, MYEF2, TAF1C, LRRC31, MAFTRR, LOC389602, TOGARAM1, SNORD27, LUARIS, TMED1, ENSG00000224426, ATP6AP1-DT, HPS3, FYB2, ENSG00000233529, ENSG00000280530, RNF11, COX5A, FKBP14, MPP1, MED18, GPR37,
ACP1, H2BC6, LINC01981, LMNB2, OR2L1P, AL139280.1, ENSG00000236200, COX7A2L, BCYRN1, SPIRE1, VIPR1, RNASEH2A, ENSG00000246334, ENSG00000235238, NOP14, ZNF774, S100A16, AACS, ZMYM6, PPP2CB, CDK18, NFATC2, POLK, AXIN2, CASC2,
TRIM46, ENSG00000229944, HTR3D, PDE4DIP, KMO, C19orf47, PSRC1, FST, RPS3P5, RHOQ, CAPN1, RPN2, CCDC30, ST3GAL5, REV3L, MYO15B, ZNF652-AS1, LY86-AS1, CPNE1, INTS10, LINC02174, MAP4K4, ZNF790, ENSG00000240759, MIR3973,
TTF2, KIF20A, NUDT3, NKPD1, AP001025.1, MPI, ENSG00000244649, CORO1A, ICAM5, GANC, HOXA10, ATOSB, ENSG00000270435, SNHG1, EDDM3B, ENSG00000279329, MTCO3P2, KARS1, NUDCD1, MYO1B, CNTN1, PGBD1, CCDC33, SFTA2, TLR4,
GPR141, DHRS7B, PAXIP1, DSN1, CXCR4, CBX1, PRRG2, NBPF1, MORN2, RPGR, IDH1, IGDCC3, SLBP, ENSG00000228507, OPA1, MTMR14, RAB26, ZCCHC10, VPS11, TMC5, AC099788.1, PIDD1, ENSG00000279498, TMBIM4, SNRPF-DT,
SERPINE2, KIAA0930, SRARP, SP5, MT-TN, PLEK2, ZNF442, TEX26, SNAP25, PAPOLA, MNX1, ENSG00000236514, C8orf44, LINC01833, ENSG00000234494, LAMC3, C1orf74, AMOT, SCFD2-AS1, AKNAD1, LOC124900236, SLC25A23, PXDNL, RPSAP71, ENSG00000237276,
ENSG00000258184, LINC01089, ENSG00000252139, RPL13P5, PAPSS2, DCAF13, ZWINT, ENSG00000280362, CCNJL, CNOT8, ABCA6, SMG1, WDR89, ENSG00000235166, AC005261.3, EFCAB8, NEGR1, CAPN2, MYO1B-AS1, RNU6-230P, PEX5, MEX3C, WWTR1-AS1, TLCD3A, ENSG00000270872,
AKAP9, CFAP144, HS3ST1, NANP, AC007786.2, HYI-AS1, AK3P3, TMEM161A, RNU6-65P, PIERCE1, ABTB1, UBTD1, CHD7, FDFT1, GRXCR2, ACTA2, PHF20, GJC1, SCARNA16, APH1A, EEIG1, SMARCA4, SLC12A8, EDF1, DMXL1,
FAM88B, RNA5SP351, RAB4A, ZNF431, TSLIG2, ENSG00000228437, PSMA2P3, RBCK1, SRSF7, TAGLN3, MIR205HG, UNK, AC009148.1, AKIRIN2, ENSG00000229694, LENG8, RMP64, DHCR24, TRIP4, RPS8, ENSG00000004866, PARN, PIK3R2, RETREG3, RELL2,
SATB1, SNORD36C, ZBTB35, ENSG00000267737, ENSG00000261303, TUSC2, POGK, USP5, EPB41L4A-AS3, ENSG00000224467, MTERF3, ENSG00000237980, CCDC9, ZBTB3, FOXH1, AC097716.1, AC090398.1, CHD4, RNF5, LINC01327, ARHGEF38, ENSG00000172974, RASSF1, BRIX1, AC021713.1,
ENSG00000279809, FBXO41, FGF19, RNU6ATAC, KDM1A, H4C5, SDHAF1, KIF3B, HPS6, ANKRD40CL, ENSG00000231441, ZNF438, CUL9, ENSG00000279086, CATSPERD, AC007996.1, ERBIN, TTC39A, C8G, UBAP2, ZNF761, QSER1, TCP11L2, TANC1, EXOSC6,
ENSG00000279469, PLAA, FABP6, JAK2, WASHC2FP, LRFN5, ENSG00000266036, ZNF219, ENSG00000229820, SLMAP, UBA5, EPOR, ISY1, RABIF, NOXA1, ZNRF3, FRMD4A, ENSG00000277966, THAP8, INTS2, AC004771.4, ENSG00000213250, SNORA3A, CPA4, RPL10,
TBC1D8B, NELFE, ENSG00000270437, ENSG00000259709, RIOX2, TMEM11, ENSG00000164053, MIR4437, MPP2, LOC105371773, AC106037.3, SLC25A5, AC012038.2, FGD2, PATL1, NUP107, HRK, ZNF76, HERC1, FAF1, LOC100128674, RNU5B-1, SLC7A1, CHM, ENSG00000282836,
CSRP1-AS1, PIK3AP1, AGA, AHCYL1, ENSG00000275386, ATG5, CDC42EP4, HCAR2, GSS, IFT22, MBOAT7, ARPC4, SLC38A10, MRPL50, HS2ST1, CEPT1, TRPM7, C6, LIF-AS1, OLFM2, HHEX, ENSG00000267334, FUCA1, PPM1H, GLIS3,
COPS4, OCIAD1, PIGW, TRIM77, ZNF251, TMEM123, NFIA, AL160290.1, AK7, C1QTNF6, SYCN, RHOT1, LINC03023, ENSG00000280607, LOC101928053, TM7SF2, LUCAT1, RNFT2, FRAT1, TMPO, ENSG00000253133, ENSG00000259717, EIF5B, DNAAF4, GLO1,
ST6GALNAC3, ENSG00000253535, HSPA4L, ZNF552, AC120024.1, TBL2, BLVRB, EIF4E3, RMI1, DGLUCY, ENSG00000273004, LOC105372430, OVOL1, AADACP1, WDR19, C11orf40, ASNS, AP002358.1, CDK17, ENSG00000263368, SH3RF1, SLC8A3, VCF1, TMEM116, HARBI1,
SLC46A3, FBXW11, ZNF395, C1QL3, ZNRD2, SNX5, AC078850.2, TAF6, HRAS, SF3A2, MAEA, PRRT4, IFRD2, ESYT1, ENSG00000213032, DYRK2, MANEA-DT, AC108863.2, AAMDC, MIR3945HG, MRPL11, STIM2, ATG16L2, BPTF, AMDHD1,
ENSG00000262481, STK24, STIM1, FAHD1, YTHDF2, USE1, MNMIP1, TMEM132A, YWHAZ, TLCD4, MANEA, FABP5, TTC28-AS1, LINC01767, ENSG00000280331, TBPL1, COQ7, KLF13, SLCO3A1, ACLY, ITPKC, DTYMK, ESPL1, H2AC21, RAE1,
ENSG00000273596, JMJD4, GFM1, PROM1, LINC03033, AC011700.1, ANKRD39, CYB5R2, FKTN-AS1, SMC1A, SFSWAP, SERPINB2, GLUD1P2, OVOL2, AC104365.3, LOC124903629, AC074099.1, ENSG00000226520, TLE1, MED29, COX4I1, ENTREP2, ESR2, CTSA, FOXI3,
ENSG00000250507, LRRC37A15P, ZNF670-ZNF695, MMADHC, GYS1, LINC02288, ASXL3, SORBS2-AS1, LAMA2, PPRC1, ZNF383, PRDM4, CGGBP1, RPL34-DT, CCAR2, NUTF2P6, SS18L2, SPARC, IL12A-AS1, TBP, AL355472.3, TDRD9, CDK5, GTF3C2-AS2, ADM,
ZNF35, GPR137B, ASCC2, RTP2, GFM2, PRKCE, MIR549A, ENSG00000281873, C1orf210, ENSG00000251680, CSKMT, SGSM2, AC008438.2, MIRLET7IHG, NDUFS8, SLC39A3, SMIM29, DIABLO, ARHGAP17, LINC00629, TMEM44, ARL2, SPIDR, AL133467.2, GOLGA8B,
AC015936.2, H2AZ1, PPARG, MCTP1, ENSG00000259404, CNNM4, LINC00382, AMPD2, ZDHHC18, TNPO2, CYP1B1, FASTKD2, TDRKH-AS1, HDAC1, ENSG00000245330, TASOR2, ADAT3, CA13, FNIP1, LDHBP3, ENSG00000278893, TXNRD2, RPL17P27, FKTN, ENSG00000250770,
ERVH48-1, PGBD4, PIP, ALG1, GHITM, FANK1, COL9A2, AP001437.1, HSD17B12, RN7SKP247, ENSG00000229647, NTF4, SQLE-DT, VPS36, MYO5B, POLR2L, ENSG00000224680, ENSG00000272259, SPDL1, FXYD7, GLUL, LANCL1, CXXC4, ABCB8, FASLG,
ZSWIM4, RIPK4, TIMM13, COX6A1P6, LOC100422106, OR11M1P, MMS22L, AL513324.1, FAM156A, NEUROD4, PDS5A, PEDS1-UBE2V1, INTS6, PCCB, APOO, EIF5A2, AC084346.1, CPB1, GMCL1P2, UIMC1, ENSG00000233117, SYF2, ENSG00000273184, ENSG00000279322, WNT5B,
GSTP1, ENSG00000185607, TAS2R40, SBK1, LOC107984399, PRELID1, HS6ST2, NOL4, NAGK, ATL1, MAP3K7, ING2, GSK3B, FOXA3, LMBRD1, ENSG00000234811, NAA20, ENSG00000233492, APEX1, PLAT, FDPS, ARPC3, MRPS12, HSD17B8, AL365436.2,
NCBP2AS2, AL592295.4, SRRM2-AS1, MRPL48, LSM2, LINC02674, PEMT, FNIP2, COL14A1, ZNF684, CENPB, CDC42SE2, SHLD1, RNU6-157P, KPNA2, TGFB3, STON1-GTF2A1L, CNOT10, IFT88, WASF3, EVL, MTUS1, CCL26, TMEM140, LIG1,
EBAG9, DZIP3, RAB23, MIR1184-1, ESYT3, C11orf52, KANSL1, NUP188, STOM, SEC24A, DNAJC25, RACK1P2, LVRN, SNORD3J, CORO1C, BATF, ENSG00000266891, MINPP1, VEGFA, STX16-NPEPL1, RNF144A, WDFY2, ENSG00000280050, ENSG00000237945, ABCG1,
ERBB3, ENSG00000282327, SH2D4A, ST3GAL2, RNASEH2B, KLF14, SLC6A6, CASC18, RETNLB, ENSG00000204188, RASSF5, TXNRD1-AS1, RNU6-996P, TPD52L1, ENSG00000258881, CFL1P1, ENSG00000278144, PCOLCE2, AQP3, AC040904.1, SNRPA, RNVU1-2A, DHX15, AL591770.1, AL445685.1,
SCG2, ADAT2, ENSG00000256155, RAP2A, ENSG00000258728, KIF11, SNORD46, ENSG00000250938, CPSF6, KCNN4, AC009970.1, ENAH, ENSG00000223799, ENSG00000229388, PUS7L, SNORA74A, KLHL5, ARID4A, F7, RPLP0P12, LINC02772, CRIP1, NLE1, LINC01159, PCBP4,
TRIM68, DUSP4, LRRC75B, LOC100422287, ENSG00000224984, ABCA9-AS1, TEX10, CNOT2, LOC105378933, GRWD1, MCU, ENSG00000272888, PHACTR2, MAP4K5, NUDT7, TP53TG5, EXOC3, RNA5SP89, KLHL28, CTIF, PATZ1, RPS12, CIITA, LINC00901, ENSG00000203321,
RPL9P14, SDCCAG8, ENSG00000235286, CLEC12A, AL133304.1, MTHFD2L, ZNF561-AS1, SKA3, RBSN, SNAP91, RPL7AP48, ENSG00000261423, CCNE2, RNASEK, TOMM40L, LINC01465, AL136982.7, BROX, SNORD102, ENSG00000231188, USP31, SPHK2, ACTR3B, KIF3C, LZIC,
LRRC20, ZC3H14, NIFK-AS1, GTF2A2, MT-TC, TATDN1, MIR130AHG, SNORD12C, ELOVL7, ENSG00000244031, LETM1, CHTF8, ZNF574, GAN, MIR548AE1, GCA, KLC1, PIGO-AS1, TBC1D3P7, MRPL57P8, AF127936.1, AC005229.4, MIR3158-1, HMGB3P4, NAA15,
MAD2L1, FAM24B, GALNT3, GTF3C6, PTOV1, TRAJ8, AP1S2, AC084018.2, MAL2, LOC101928196, AL160291.1, ERO1B, KLF16, OAZ1, B4GALNT3, APELA, SDHAP1, WWOX, TBXT, PHC3, AL359979.1, EPHA5-AS1, GDF7, ARVCF, ANK1,
ARHGDIA, SLCO2B1, GPR19, PDK1, ENSG00000249888, AC105265.3, TMEM186, LOC124900329, TM4SF19, KNSTRN, METTL18, TMEM14B, KRT18P34, C19orf33, ENSG00000247844, ZMIZ1-AS1, TOP2B, OST4, AC087239.1, NRG2, WRNIP1, SVOP, MYL12-AS1, LINC01168, PSMC5,
PRC1, ARHGAP11B-DT, CST3, LIX1, SERPINB12, GPR149, EBAG9P1, TRNT1, ENSG00000270269, ENSG00000221406, HSPD1, C3orf80, LINC00968, USP33, ENSG00000274055, SNHG17, MBD5, RAB6A, NUTM1, KLHL35, NUTM2A-AS1, CXXC1, H4C1, RAP2B, LOC100505942,
SMIM14, AP2A1, DENND10, AL590609.3, DRG2, OGA, POU2F3, ADAMTS6, ACTG1P15, NUP50-DT, AL109945.1, GRHPR, CCNI, CHEK2, LINC02954, PPIL6, PCED1B-AS1, SRRM1, ENSG00000274934, INPP5B, FRAT2, ANKRD34B, SEMA3A, MYCBP, RHOH,
ENSG00000266282, KAZALD1-DT, TIMMDC1, TIGD6, ZNF286A, ZGPAT, ITGA9, LOC124906892, RGS3, ENSG00000232832, MIR5687, HSD3B1, HMGXB3, SLC26A4, FGF20, ARHGAP31, TTLL3, AC025566.1, RN7SL1, OCEL1, RRBP1, RPL3, AC007405.3, PSMB1, ARL14EP,
METTL25B, NOL10, OR10D1P, CHPF, H1-10, CXADR, AZGP1P2, CNOT7, CCDC125, HIF1AN, LAMP2, PTPDC1, TRMT61A, B3GALT5-AS1, OR2AE1, LINC01144, DNPEP, FBLN1, AP005329.3, VIPAS39, CDRT4, IRGQ, ENSG00000265168, MKNK1, ASPH,
AIMP2, PMS2, LGALS3, LINC02118, BLOC1S6, PRKDC, NRG4, ENSG00000272086, RTEL1, LOC124900476, AC026691.1, CYP1B1-AS1, DAOA, TAX1BP1-AS1, NIPAL1, ENSG00000280308, ENSG00000227514, CFAP74, CEBPG, LRRTM4-AS1, LMNB1, ATP11B, PSMD6, ENSG00000213239, AC016877.3,
RNU6-7, AC106871.1, ENSG00000204709, RNF2, POLE, PARP3, RPL41, ENSG00000263369, ENSG00000279701, HNRNPLL, GRB14, CASP8, TTC39C, ELOCP18, RPL34P29, TIAL1P1, CDH10, SIAE, IKZF4, HYAL3, LOC127814295, ST3GAL3, NOP10, ENSG00000231196, PRDX1,
HINT3, FMNL2, MED1, SCAT2, PGAM5, DHH-AS1, BTBD10P1, MTND1P15, GTPBP1, MED23, ENSG00000280092, CDCP1, SAXO3, BRWD1, RABGAP1, ELP3, LINC02361, BARX1, LINC01393, ENSG00000232873, STAT5B, FNBP1L, APAF1, RFC3, MAP1S,
TMEM205, ENSG00000236711, FERRY3, LINC01929, ATP6V1H, FAHD2B, COPS7A, MAB21L4, EIF2AK4, BLTP3A, UFD1-AS1, ABCC2, CSNK1E, ZSCAN26, DNAJA4-DT, IGLV1-40, ST3GAL4, EIF4G3, CLCNKA, SUMO1, TBCK, AC008763.1, MRPL19, RSPH3, Z97198.1,
KCNK5, ENSG00000259827, ZNF441, GNAL, ENSG00000280323, LY6G6D, SLC43A1, NFRKB, DNAI4, CFAP298-TCP10L, STAT3, TMEM150A, LOC124905594, RPA3, COQ7-DT, AL353708.1, RXRA, PPP2R1B, NIPAL2, ACAT1, STAG1, C3orf38, ENSG00000267121, LIPT2, ENSG00000234147,
SENP2, XDH, AL352977.2, CENPS, CNOT1, TRIM39, GLYR1, LINC01391, PPP4R3B, ENSG00000283549, GLTPD2, GATA6, ZRANB2-DT, THAP9-AS1, AC078880.1, SPG11, FRMD3, ADAD2, ANKRD11-AS2, ACOT7, ENPP2, GBP2, ZNF140, TTC23L, RPS16,
HTR2A-AS1, ENSG00000203497, FZD9, TCEA3, CLEC2B, HAUS6, TKT, EHHADH, AC009961.1, GLI3, ENSG00000245958, SEC61G-DT, CLIC3, NOP16, ZNF385A, MAP3K9, TWNK, AP003119.3, MIR3143, PPP4R2, ZNHIT6, SYS1-DBNDD2, AL133299.1, SYVN1, FBXO9,
TNFRSF21, RNF43, LPAL2, RAB7B, ENSG00000219619, UBE2S, GASK1B, ENSG00000279164, DMTN, HIGD1B, MIR3190, LOC105375875, CYP17A1, GSEC, EIF4ENIF1, AP1G1, AC005342.2, ENSG00000280991, CCDC61, LINC02352, MYO19, AC008764.6, ENSG00000272980, ITPR2, MYCBP2-AS1,
TSNAXIP1, TMEM52B, CLIP1, AL121985.1, LYPLAL1, TOE1, MEAF6, CMTM7, ENSG00000272146, AC009950.1, ETV4, GNAI1, KLHL21, DPH6-DT, IFI16, ZNF84-DT, ENSG00000233058, CACNG8, ECT2, SNRPD3, MAFA, BMS1P4-AGAP5, ENSG00000203441, C8orf76, PM20D1,
CDC26, SLC25A20, MIR5087, MIR6781, PIP4K2B, PISD, MEF2C-AS2, PLXNA1, WDFY1, ENSG00000275944, AP001330.1, HHIP, OPRL1, FAM20A, ALPK2, HSPA9, PPM1J, ABCA10, SLC39A6, AL139021.1, SELENOF, AC116036.2, LINC01805, SLC25A11, STING1,
RUMY1, ZNF576, DCAF8, HIP1R, ASH2L, EDEM1, ENSG00000224415, ENSG00000235944, CHID1, ENSG00000137843, MTHFD2, C6orf136, VTA1, PPOX, SEC24C, CEBPZ, LINC02742, AL590705.1, TRAF3IP2, NDUFB10, DTHD1, ENSG00000205794, MAN1A2, ENSG00000255254, MTX1,
CEBPB-AS1, LENG8-AS1, LINC00665, IL5RA, RNA5SP268, MTCO3P46, ATG14, AL691403.2, HNRNPDL, SMARCAD1, C22orf31, CTDSPL2, FOLR3, CCHCR1, AC126696.1, NUP205, SLCO4A1, ENSG00000255144, ABCC4, EXOSC3, ENSG00000238189, TAPT1-AS1, RN7SL749P, ADCY3, ABCA15P,
DLL1, ZBTB1, PBRM1, G2E3, TACC2, MRPL33, TRDN, ELF1, ITGB3BP, NOP58, AC083880.1, NID1, TMEM132D-AS1, LOC100419654, TPM3P9, MIR4255, CBLN3, KF459542.1, XRCC6, MINDY2, TAPBP, LTA4H, DNAAF1, C9orf85, DIO3,
TTL, C18orf32, ENSG00000280537, LAMC1, NEMP1, ENSG00000261427, AC016027.1, ZNF695, ZNF107, RN7SKP140, ENSG00000271970, C2orf69, ENSG00000281938, ENSG00000254929, BNC2, GRIPAP1, SCML2, MLH3, AC067930.1, ZNF223, MTMR11, AC010333.3, PFDN4, NBR1, CEBPD,
ELL, LINC01431, LAX1, ENSG00000275673, ENSG00000257818, NFKBID, USP6NL, HECA, NMU, FAUP4, CYP2R1, GPR39, ENSG00000265946, AL445471.2, ENSG00000280177, HAVCR2, ENSG00000277524, TMEM243, FAR1, LOC101929473, KLHDC9, CAPN7, RNASE11, VAV1, EHBP1L1,
TIPE1, CEP350, ENSG00000250061, MEF2C, LSM4, SNORD65B, ANKRD42, AC013356.2, LRRC41, RNMT, ENSG00000225914, NEK1, KIAA1191, ENSG00000244619, KRT18P15, EXOSC1, ARL6IP6, BCAP29, AC025287.2, SNORA25, CDC27, MT-ND2, RFX6, HES6, MARCKS,
RGS16, ENSG00000235045, AOPEP, ENSG00000223782, KDM5B, CPEB2, ENSG00000223873, SMNDC1, LRTM1, INIP, ENSG00000218757, BBOF1, ZBED11, EEF2K, CANT1, ENSG00000270495, RPL31P46, ENSG00000272523, EDRF1, AC133550.3, CYS1, JMJD6, SMIM20, QKI, CLNK,
HYAL2, CENPV, DAB1-AS1, CLPTM1L, LSS, LETM2, BFAR, DDB2, TSC22D1, TUBG1, TSSK3, RHEBL1, LACTB2-AS1, LNPK, SLC35E1, ATXN2, NAAA, ASB15-AS1, EML2-AS1, AL121890.5, RNF187, COXFA4, MTMR4, ACTN2, BLM,
LINC01285, MRFAP1, RERG, ENSG00000272502, LNC-LBCS, TNIP2, LINC00867, AL031666.3, MORF4L2, LOC124900890, BPIFA4P, ELP2, ABTB3, AC018730.1, VPS13B-DT, TAGLN2, STAU1, FBXO34, ENSG00000248275, FAM89B, MIR550B1, HHLA2, ENSG00000257489, GEMIN6, ABCF2,
ENC1, IKBKG, SGCZ, CDNF, RPL29, AL353811.1, NSMCE2, MRPL12, GCC2, HCG27, MIR4522, ENSG00000158747, MSL2, RPL31P24, RPS5, RLF, WIPF2, BRAT1, USP45, AC007950.1, AC009055.2, RPS6KA3, PPP1R10, CLCN3, CCDC71L,
FOXP1, ENSG00000241334, SPECC1L, ACP2, THAP11, ULK2, RAN, PKIA, ZFR, AD000671.3, COQ5, ELL2P2, ENSG00000233672, ENSG00000244036, EHBP1-AS1, ZNF487, ENSG00000228600, LOC101928596, DAGLB, HNRNPA1P70, LINC01470, LOC105375635, LINC01559, AC022447.6, AC022150.2,
ENSG00000279259, LONRF1, ENSG00000230331, FOS, MICU1, TUT1, ARL6IP5, FLRT3, LOC124900193, EXOC8, LINC02525, ENSG00000269514, SENP3, PDCD2P1, ENSG00000257718, NR2C2, SNHG21, MT-CO1, ZNF106, PSMD1, SAMD10, DZIP1L, AC145207.2, LINC02608, ADAMTSL5,
RABGEF1, ENSG00000201600, AK4, CHRNA6, Metazoa_SRP, TSPO, GLYATL1-AS1, LINC00339, TBCCD1, RUSF1-DT, AL035045.1, ENSG00000267097, SIGMAR1, IDUA, ARL5B, SEC11C, ITPRID1, NSMF, GRK2, MGME1, CRLS1, NUDT17, ENSG00000182531, MAP4, OCRL,
MPIG6B, CSTF3, ZNF391, MED27, RBM7, LOC105371335, RWDD3-DT, DIP2C, LRRC23, AL596094.1, PARVG, TPH2, DMPK, SETD1A, VRK3, CEP76, HAL, UBAP1L, MIDEAS, FKBP7, ENSG00000230091, ENSG00000276058, DIPK2A, ZMYND15, TNFAIP3,
CDK5RAP1, NCOR1, RNU6-1019P, FYN, AC114489.1, SSR3, CYSTM1, MT-TS1, UPP2, STUM, ENSG00000273269, ARAF, PDHB, MTCO1P6, PPAN-P2RY11, FAT1, ENSG00000260173, AL392048.1, PDGFC, MFSD12, UBE2L6, ANKHD1, MIR607, ZCCHC4, MIRLET7I,
RFTN1, LOC105375924, HEATR5A-DT, ASS1, FSCN3, ENSG00000264845, DDX50, BRINP3-DT, CA12, HOMER2, ENSG00000228872, IL1B, PIN4, TTI2, CIBAR1-DT, ENSG00000257497, PIGL, FAM151B-DT, HERPUD1, SDCBP2-AS1, DECR1, LOC105378482, AC127002.2, NUDT19, KDSR,
GTF2E1, TMEM59, EFCAB7, ENSG00000278863, F2RL3, ENSG00000265179, MRPS31, HOXA1, INTS13, LOC124900490, LINC01426, ENSG00000280575, CPT2, ZNF195, RCBTB2, MCAT, AC002128.2, ENSG00000255432, KCNN1, MIR3124, ENSG00000249127, HERC4, ENSG00000185960, ADAT1, DUT,
APBA3, UBAC2-AS1, RNA5SP184, KIF18B, DISP2, CHUK, DDIT4, MIR223HG, CLEC9A, XRN2, SRP14P4, PCNA, ZDHHC2, GATB, CCDC137, MCC, AC079336.1, CCNL2, ENSG00000204422, CCDC159, AC096649.1, EMILIN2, ZNF143, CACNA1D, ANPEP,
ENSG00000253784, POLR2K, MOB3B, SPTY2D1, AL008721.2, RABEPK, ENSG00000241907, STX17, EXOC6B, AC092376.2, CERK, EPN3, HIVEP3, FAU, LRP4, SLC45A4, MIR5188, SLC36A3, SMURF2, ZNF566, DNASE1L3, SRP54, LINC02615, CEP95, SSU72,
ENSG00000275198, RECQL4, ODAD4, RAD50, ENSG00000276528, ENSG00000250860, RALBP1, TPX2, CAMK2G, PNPLA6, LTB, ERLIN2, ENSG00000283446, AJ009632.2, LINC02098, PTPN1, CSE1L-DT, ENSG00000225727, FOXN2, KIAA1586, LIMK1, CACNB4, MOV10L1, SERTAD4, OR52H2P,
FANCA, MARVELD1, MIR141, ENSG00000279222, NRBF2, MYH7B, AC005523.1, ENSG00000248235, ACOT9, RRAGA, LOC101929470, ZNF569, PAFAH1B2, RPL10AP4, CST13P, RPIA, ENSG00000259943, NHP2, IL1RN, TMC6, SKIC2, STYX, AC118658.1, MIR514B, NLRP12,
RNF152, ENSG00000236008, H2AC20, SPC24, AC007950.2, PPWD1, SF3B6, NMD3, ENSG00000214900, GAL, OPLAH, PPP6C, PTRH2, PCCA, MAFG, RAD1, ENSG00000261559, MRPL24, ENSG00000258941, AC005828.3, NFXL1, AL158835.2, ARHGAP19, PHF10, AC073263.2,
LOC105370777, ZMAT2, SNAP23, VPS53, ENSG00000250264, SP100, TCP1, TARS2, CCNT1, TBC1D22B, CARD14, PNPT1, AC019131.1, ENSG00000259275, PRR4, VDAC2P4, GMPPA, ENSG00000213904, AC010997.3, ENSG00000249673, ZNF320, ELOVL1, OTOR, DENR, LINC01970,
NUP62, ENSG00000111780, ENSG00000180867, FPGS, DUT-AS1, SPRING1, BIRC3, ENSG00000277496, ASB1, GTF3C5, ZNF518A, INTS6L-AS1, RPS13, ARK2C, AAK1, AMBRA1, ORC4, ENSG00000259068, ENSG00000249577, AL139407.1, ITPKA, TMED9, GSTZ1, FAM76B, ABCA11P,
FGFR1, HACD3, RHOA, DPYS, TJP1, GLTP, LARP1, SLC17A1, IL5, TBX3, SUPT6H, TBX6, AP001596.2, TRAJ48, AC018761.2, AJUBA, PSMD2, BRPF1, MBIP, PTH1R, PLEKHG6, LINC02221, AL158207.2, DRC8, EFHB,
DTD2, FBXL16, GRID2IP, GPRC5B, NUFIP1, CHRNA1, GNL3, ANKS1B, DNHD1, ADD1, RN7SL294P, DDX24, COPS2, KAT7, HRH1, SHF, MTND3P17, MAGI1, AL359475.1, TBC1D16, HTATSF1, ENSG00000258829, MRPS28, TFRC, NPL,
SYPL1, TATDN3, ZNF19, DYNLRB1, AKIRIN1, PAIP2B, H1-9P, LINC00613, MYLK4, ENSG00000278864, DPM1, PLCXD1, ADORA2B, CYCSP52, LSG1, CDK6-AS1, STOML1, LOC124900182, ZNF713, MYO5C, ZBED1, FRYL, ENSG00000256083, PTENP1, FAM184A,
ATP6V0A1, BTG1, CCDC106, AC105935.1, IL36RN, PYURF, DBNDD2, LOC124901355, DUSP2, ARRB2, RNU7-4P, ENSG00000267032, WDPCP, STRA6, CAST, ENSG00000275693, RC3H2, DUSP14, CZIB-DT, CREG1, ENSG00000227482, CTB-30L5.1, CSRNP2, NT5C3B, LOC100128993

Factor: TCF7L2 (transcription factor 7 like 2)
